Phenotype: Aplasia of the left hemidiaphragm
Species: Homo sapiens
Database: Human Phenotype Ontology gene annotations
Description: Congenital absence of the left half of the diaphragm.
Identifier: HP:0009112
Synonyms: Absent left hemidiaphragm; Left diaphragmatic hernia
Parent terms: is a Congenital diaphragmatic hernia; is a Abnormal left hemidiaphragm morphology

Genes with this phenotype in their diseases (6):
- NR2F2 (nuclear receptor subfamily 2 group F member 2): 46,xx sex reversal 5 (OMIM:618901, 1/3)
- GATA6 (GATA binding protein 6): heart defects, congenital, and other congenital anomalies (OMIM:600001, 2/15)
- WT1 (WT1 transcription factor): Meacham Winn Culler Syndrome (OMIM:608978, 7/13)
- ZFPM2 (zinc finger protein, FOG family member 2): diaphragmatic hernia 3 (OMIM:610187, 1/1)
- NDUFAF5 (NADH:ubiquinone oxidoreductase complex assembly factor 5): mitochondrial complex I deficiency, nuclear type 16 (OMIM:618238, 1/1)
- ALDH1A2 (aldehyde dehydrogenase 1 family member A2): diaphragmatic hernia 4, with cardiovascular defects (OMIM:620025, 1/3)
